# cold-induced sweating syndrome 1

Organism: Mus musculus
Source: Alliance of Genome Resources disease annotations
Evidence codes: IEA electronic annotation

A cold-induced sweating syndrome that has material basis in homozygous or compound heterozygous mutation in the CRLF1 gene on chromosome 19p13 and is characterized in the neonatal period by orofacial weakness with impaired sucking and swallowing resulting in poor feeding necessitating medical intervention.

Associated genes (1):
- Crlf1 (cytokine receptor-like factor 1): implicated via orthology, IEA based on CRLF1 (Hsa)

Identifier: DOID:0080329
Synonyms: CISS1; Crisponi/cold-induced sweating syndrome 1
Parent terms: is a cold-induced sweating syndrome
